Hereditary Nonpolyposis Colorectal Cancer
Homo sapiens, Enrichr library DisGeNET

Set type: genes associated with a disease
Resource: https://www.disgenet.org

Genes (127):
- MCC (MCC regulator of Wnt signaling pathway)
- FAN1 (FANCD2 and FANCI associated nuclease 1)
- RPS20 (ribosomal protein S20)
- MT-CO2 (mitochondrially encoded cytochrome c oxidase II)
- PMS1 (PMS1 homolog 1, mismatch repair system component)
- ERBB2 (erb-b2 receptor tyrosine kinase 2)
- TIMP2 (TIMP metallopeptidase inhibitor 2)
- CD44 (CD44 molecule (IN blood group))
- DNMT3B (DNA methyltransferase 3 beta)
- MIR31 (microRNA 31)
- HEPACAM (hepatic and glial cell adhesion molecule)
- MAP2K7 (mitogen-activated protein kinase kinase 7)
- WRN (WRN RecQ like helicase)
- CASP2 (caspase 2)
- REEP5 (receptor accessory protein 5)
- MGMT (O-6-methylguanine-DNA methyltransferase)
- LRRFIP2 (LRR binding FLII interacting protein 2)
- FAP (fibroblast activation protein alpha)
- APC (APC regulator of Wnt signaling pathway)
- NDUFAB1 (NADH:ubiquinone oxidoreductase subunit AB1)
- SEMA4A (semaphorin 4A)
- ZHX2 (zinc fingers and homeoboxes 2)
- GSTM1 (glutathione S-transferase mu 1)
- CPAT1 (cerebral palsy, ataxic 1)
- RASSF1 (Ras association domain family member 1)
- GALNT12 (polypeptide N-acetylgalactosaminyltransferase 12)
- CTNNA1 (catenin alpha 1)
- MMP7 (matrix metallopeptidase 7)
- NAT2 (N-acetyltransferase 2)
- HFE (homeostatic iron regulator)
- SMAD4 (SMAD family member 4)
- TGFBR2 (transforming growth factor beta receptor 2)
- STN1 (STN1 subunit of CST complex)
- TP53 (tumor protein p53)
- CYP1A1 (cytochrome P450 family 1 subfamily A member 1)
- BRIP1 (BRCA1 interacting DNA helicase 1)
- MUC16 (mucin 16, cell surface associated)
- MIR148A (microRNA 148a)
- NLRP2 (NLR family pyrin domain containing 2)
- F11R (F11 receptor)
- PMS2 (PMS1 homolog 2, mismatch repair system component)
- NFKBIZ (NFKB inhibitor zeta)
- STK11 (serine/threonine kinase 11)
- CDX2 (caudal type homeobox 2)
- TGFB1 (transforming growth factor beta 1)
- FMR1 (fragile X messenger ribonucleoprotein 1)
- ITGA9 (integrin subunit alpha 9)
- SOCS1 (suppressor of cytokine signaling 1)
- ENG (endoglin)
- SERPINA1 (serpin family A member 1)
- MSH6 (mutS homolog 6)
- CTNNB1 (catenin beta 1)
- BRCA1 (BRCA1 DNA repair associated)
- ST8
- IGF2 (insulin like growth factor 2)
- MDM2 (MDM2 proto-oncogene)
- BLM (BLM RecQ like helicase)
- XRCC6P5 (X-ray repair cross complementing 6 pseudogene 5)
- AURKA (aurora kinase A)
- AIP (AHR interacting HSP90 co-chaperone)
- MMP1 (matrix metallopeptidase 1)
- ZEB1 (zinc finger E-box binding homeobox 1)
- PTPRG (protein tyrosine phosphatase receptor type G)
- NHS (NHS actin remodeling regulator)
- KRAS (KRas proto-oncogene, GTPase)
- MLH3 (mutL homolog 3)
- ARSA (arylsulfatase A)
- BARD1 (BRCA1 associated RING domain 1)
- MUTYH (mutY DNA glycosylase)
- BAAT (bile acid-CoA:amino acid N-acyltransferase)
- MRC1 (mannose receptor C-type 1)
- ARSI (arylsulfatase family member I)
- NBR1 (NBR1 autophagy cargo receptor)
- SPRR2A (small proline rich protein 2A)
- ATM (ATM serine/threonine kinase)
- MIR18B (microRNA 18b)
- COMT (catechol-O-methyltransferase)
- CD274 (CD274 molecule)
- SMARCA4 (SWI/SNF related BAF chromatin remodeling complex subunit ATPase 4)
- NBN (nibrin)
- PTGS2 (prostaglandin-endoperoxide synthase 2)
- SGSM3 (small G protein signaling modulator 3)
- RAF1 (Raf-1 proto-oncogene, serine/threonine kinase)
- CDH1 (cadherin 1)
- GJA8 (gap junction protein alpha 8)
- ETS1 (ETS proto-oncogene 1, transcription factor)
- EPCAM (epithelial cell adhesion molecule)
- PALB2 (partner and localizer of BRCA2)
- CYP17A1 (cytochrome P450 family 17 subfamily A member 1)
- HDAC2 (histone deacetylase 2)
- PMS2CL (PMS2 C-terminal like (pseudogene))
- EPHX1 (epoxide hydrolase 1)
- DCC (DCC netrin 1 receptor)
- ANXA10 (annexin A10)
- ACVR2A (activin A receptor type 2A)
- RNASEL (ribonuclease L)
- NPTN (neuroplastin)
- MIR152 (microRNA 152)
- EXO1 (exonuclease 1)
- MTHFR (methylenetetrahydrofolate reductase)
- ARID1A (AT-rich interaction domain 1A)
- MRE11 (MRE11 double strand break repair nuclease)
- MLH1 (mutL homolog 1)
- XRCC4 (X-ray repair cross complementing 4)
- ROM1 (retinal outer segment membrane protein 1)
- GSTP1 (glutathione S-transferase pi 1)
- BAX (BCL2 associated X, apoptosis regulator)
- RINT1 (RAD50 interactor 1)
- PIK3CA (phosphatidylinositol-4,5-bisphosphate 3-kinase catalytic subunit alpha)
- MSH2 (mutS homolog 2)
- GLYAT (glycine-N-acyltransferase)
- CDKN2A (cyclin dependent kinase inhibitor 2A)
- GSTT1 (glutathione S-transferase theta 1)
- BRAF (B-Raf proto-oncogene, serine/threonine kinase)
- CCND1 (cyclin D1)
- PTEN (phosphatase and tensin homolog)
- MIR223 (microRNA 223)
- RAD50 (RAD50 double strand break repair protein)
- EGFR (epidermal growth factor receptor)
- CHEK2 (checkpoint kinase 2)
- BRCA2 (BRCA2 DNA repair associated)
- PRB1 (proline rich protein BstNI subfamily 1)
- SMAD2 (SMAD family member 2)
- IGF1 (insulin like growth factor 1)
- MSH3 (mutS homolog 3)
- MYH14 (myosin heavy chain 14)
- CDKN1B (cyclin dependent kinase inhibitor 1B)
